Curated Gene Ontology annotations of one organism
Evidence codes: ISS sequence or structural similarity

ribonucleoside triphosphate phosphatase activity (molecular function, GO:0017111)
- UNCMA_17840 (Probable inosine/xanthosine triphosphatase): enables, ISS

Organism: Methanocella arvoryzae MRE50
